GO term: radial glial cell differentiation
Species: Xenopus laevis
Database: Gene Ontology annotations
Description: The process in which neuroepithelial cells of the neural tube give rise to radial glial cells, specialized bipotential progenitors cells of the brain. Differentiation includes the processes involved in commitment of a cell to a specific fate.
Identifier: GO:0060019
Parent terms: is a glial cell differentiation
Child terms with annotated genes: forebrain radial glial cell differentiation (1)
Aspect: biological process
Evidence codes: IMP mutant phenotype

Genes annotated directly (1):
- pou2f1.S (POU class 2 homeobox 1 S homeolog): acts upstream of or within, IMP PMID:18241856

Further genes annotated to more specific terms (1):
- mettl14.L (methyltransferase 14, N6-adenosine-methyltransferase non-catalytic subunit L homeolog)
